Organism: Homo sapiens
Source: Harmonizome dataset DISEASES Text-mining Gene-Disease Association Evidence Scores 2025
Set type: disease
Association: gene-disease associations from automated text-mining of biomedical literature
Measurement: association by text-mining

Genes (134):
PRTN3, CRP, TNF, MPO, IL6, ACE, IL17A, IFNG, CD4, IL1B, IL1A, IL2, RBP3, HLA-DRB1, TNFRSF10A, CD8A, IL10, IFNA1, JAK1, UBA1, SOCS1, IFNA2, IL22, TRIM21, KRT3,
CXCL8, STAT4, HLA-B, IL4, ALB, TGFB1, IFNA17, MMP9, IFNA16, IFNA7, IFNA6, IFNA14, JAK3, IFNA10, IFNA21, IFNA8, IFNA5, IFNA13, IL23R, IFNA4, CTLA4, TYK2, IL5, SAG, PTPN22,
DHFR2, IL13, NOD2, CD68, CISH, CD80, JAK2, RCVRN, DHFR, LTF, TNFSF13B, NACA2, ICAM1, MMP3, KRT33B, C3, IL17F, STAT3, CD28, MOG, SSB, MMP1, SRSF6, STAT1, TNFAIP3,
TNFRSF1A, CCL2, NLRP3, APOH, CA6, MEFV, CXCL10, IL9, TPO, CD86, SOCS3, CD1E, IL7, IL18, CD1A, CD1B, KLRC4, IFNB1, CD52, LTA, CXCL9, FOXP3, IL2RA, NELFCD, MYOC,
IL15, BPIFA2, KRT34, CSF2, IL23A, IL27RA, CD1C, ACE2, IL1R1, SDC1, TIMP1, MRAP, IL1RN, STAT5B, CD1D, IL27, KRT85, CCR6, CCRL2, IL12RB2, KLHL33, ERAP1, CD19, TNFSF15, CFH,
PTPRJ, INS, CXCR3, GPT, TPMT, HLA-DQA2, KRT12, STAT5A, CXCL13

Set: Scleritis
